Organism: Homo sapiens
Source: MSigDB 2026.2.Hs, GO biological process

Members (6):
MDK, FFAR2, ALOX5, SLAMF8, PTN, NINJ1

Gene list: GOBP_LEUKOCYTE_CHEMOTAXIS_INVOLVED_IN_INFLAMMATORY_RESPONSE
leukocyte chemotaxis involved in inflammatory response
Exact source: GO:0002232
